# maturity-onset diabetes of the young type 13

Organism: Caenorhabditis elegans
Source: Alliance of Genome Resources disease annotations
Evidence codes: IEA electronic annotation

A maturity-onset diabetes of the young that has material basis in heterozygous mutation in the KCNJ11 gene on chromosome 11p15.

Associated genes (2):
- irk-2 (Inward rectifier potassium channel irk-1): implicated via orthology, IEA based on KCNJ11 (Hsa)
- irk-3 (IRK_C domain-containing protein;Inward rectifier potassium channel C-terminal domain-containing protein): implicated via orthology, IEA based on KCNJ11 (Hsa)

Identifier: DOID:0111110
Synonyms: MODY13; MODY type 13
Parent terms: is a maturity-onset diabetes of the young
